# Stippled epiphyses

Organism: Homo sapiens
Source: DisGeNET, all sources
Class: Finding

Score 0.1 to 0.3 (28):
ARSL, DHCR7, GGCX, GUSB, LBR, MGP, NEU1, DDR2, PDE4D, PEX1, PEX6, PEX7, PEX10, PEX12, PEX13, PEX14, PRKAR1A, PEX19, PEX2, PEX5, THRB, PEX3, AGPS, PEX11B, PEX16,
EBP, NSDHL, PEX26

UMLS: C1859126
